5'-flap endonuclease activity
Macaca mulatta, Gene Ontology annotations

Catalysis of the cleavage of a 5' flap structure in DNA, but not other DNA structures; processes the 5' ends of Okazaki fragments in lagging strand DNA synthesis.

Identifier: GO:0017108
Synonyms: 5' flap endonuclease activity
Parent terms: is a DNA endonuclease activity, producing 5'-phosphomonoesters; is a flap endonuclease activity
Aspect: molecular function
Evidence codes: IBA biological aspect of ancestor; IEA electronic annotation

Genes annotated directly (4):
- DNA2 (DNA replication helicase/nuclease 2): enables, IEA
- EXO1 (exonuclease 1): enables, IBA
- MGME1 (mitochondrial genome maintenance exonuclease 1): enables, IBA
- SLX1A (structure-specific endonuclease subunit SLX1A): enables, IEA

Genes annotated directly: enables, IBA; IEA (4):
FAN1, FEN1, GEN1, SLC25A16
